Organism: Danio rerio
Source: Alliance of Genome Resources disease annotations
Evidence codes: IEA electronic annotation

Associated genes (1):
- dhh (desert hedgehog signaling molecule): implicated via orthology, IEA based on DHH (Hsa)

Disease: 46,XY gonadal dysgenesis with minifascicular neuropathy
A gonadal dysgenesis that characterized by minifascicular neuropathy and that has material basis in mutation in the desert hedgehog gene (DHH).
Identifier: DOID:0051055
Synonyms: 46,XY Partial Gonadal Dysgenesis, with Minifascicular Neuropathy; GDMN
Parent terms: is a polyneuropathy; is a 46,XY complete gonadal dysgenesis
